regulation of protein deubiquitination
Sus scrofa, Gene Ontology annotations

Any process that modulates the frequency, rate or extent of protein deubiquitination. Protein deubiquitination is the removal of one or more ubiquitin groups from a protein.

Identifier: GO:0090085
Parent terms: is a regulation of protein modification by small protein conjugation or removal
Regulates: regulates protein deubiquitination
Child terms with annotated genes: negative regulation of protein deubiquitination (2); positive regulation of protein deubiquitination (4); regulation of protein K63-linked deubiquitination (2); regulation of protein K48-linked deubiquitination (2)
Aspect: biological process
Evidence codes: IEA electronic annotation

Genes annotated directly (1):
- LOC102165807 (E3 ubiquitin-protein ligase Itchy homolog): involved in, IEA

Further genes annotated to more specific terms (7):
FAM170A, VCP, OTUD4, TRIM21, UBXN1, TNIP1, NOP53
